# UPCI-SCC-200

Organism: Homo sapiens
Source: Enrichr library DepMap CRISPR GeneDependency CellLines 2023
Set type: genes whose CRISPR knockout reduces the fitness of a cancer cell line
Resource: https://depmap.org/

Genes (376):
AARS2, ABCA4, ACTL7A, AGAP2, AMBRA1, AMOTL1, ANTXRL, ARF1, ARHGAP29, ARHGEF5, ARHGEF7, ARID2, ATP5MC1, BCAP31, BIRC2, BIRC6, BLTP2, BMF, BRI3, BRIP1, BRK1, BRMS1, BTAF1, C16orf86, C17orf58,
C2orf68, C3orf38, CA5A, CAMLG, CBX1, CCDC137, CDC25A, CDC25B, CDC42SE1, CDK6, CEP131, CEP97, CERS2, CFAP276, CHTF8, CIAO2A, CIT, CMIP, CNOT11, CNOT9, COA7, COQ7, COX11, COX5B, COX6B1,
CPAMD8, CSAD, CSDE1, CTRB2, CXXC1, CYC1, DAXX, DGKD, DGKZ, DHX29, DIP2B, DLG5, DPPA2, DPPA5, DPY19L2, DRAP1, DUSP10, E2F1, E2F3, EAF1, EARS2, EDC4, EIF3L, EIF4E2, ELMOD3,
EMC4, ENO1, ENSA, EPC2, EPOP, EPS8L3, ERBB2, ERBB3, ESRRA, EXT2, FAAP100, FADD, FAHD2A, FAM120A, FANCF, FANCI, FAR2, FARS2, FASN, FASTKD5, FIS1, FOSL1, GCN1, GGNBP2, GGTLC1,
GIGYF1, GLRX5, GMNN, GNB1, GOLGA8M, GPAT2, GPI, GRHL2, GRK2, GRSF1, GSTM5, H2AC8, H2BC3, HARS2, HECTD1, HJV, HLA-C, HNRNPF, HSD17B10, HUS1, HYDIN, ICE2, INHBE, INKA2, ITGB1,
JMJD6, JUNB, KATNB1, KCNA10, KCTD5, KIAA1328, KIF18B, KIF22, KLF5, KLHDC8A, KLHL11, KRAS, KRTAP10-9, KRTAP4-3, LAMTOR4, LARS2, LGALS7B, LIN37, LRRC37A3, LST1, MAEA, MAP4K2, MARCHF9, MARK2, MCMBP,
MED15, MED19, MED24, MED25, MEMO1, METTL1, METTL15, METTL17, MEX3A, MIB1, MIPEP, MLX, MOSMO, MRM2, MRPL12, MRPL15, MRPL16, MRPL17, MRPL18, MRPL20, MRPL23, MRPL3, MRPL46, MRPL50, MRPL58,
MRPL9, MRPS18B, MRPS28, MRPS6, MRPS9, MT1G, MT2A, MTMR4, MTRF1L, MTRFR, MXRA7, MYBL2, MYBPHL, MYG1, MYO1H, NAA40, NASP, NCKAP1, NDUFA1, NDUFA2, NDUFA3, NDUFA6, NDUFA8, NDUFAF2, NDUFAF3,
NDUFAF7, NDUFB11, NDUFB2, NDUFB4, NDUFB6, NDUFB8, NDUFC1, NDUFS1, NDUFS2, NDUFV2, NFKBIA, NME2, NPEPPS, NR2C2AP, NSUN4, NTAN1, NUTM2A, OLFML3, OR1D5, OR1E2, OST4, OTUD5, OTX1, OVGP1, P2RY6,
PARS2, PC, PCNX3, PDCD5, PDCD6, PDSS1, PDZK1, PDZK1IP1, PEF1, PET117, PF4, PHF12, PHKG1, PIGH, PIK3CA, PLAC9, PLEKHM1, PPA2, PPARGC1B, PPIH, PRDX2, PRRC2A, PSMF1, PSRC1, PTCH2,
PTOV1, PTPRF, PYGM, PYURF, RAB6A, RAB7A, RAC3, RANBP10, RARS2, RASGRP2, RBBP7, RBM15, RBM23, RCC1L, RCOR1, RCOR2, RELA, REXO2, RHOA, RHPN1, RMND5A, RNF181, RNF6, RPE65, RPRD1B,
RRAGA, RSAD1, RTN3, SAMD4B, SAP130, SARDH, SCGB1D1, SCNM1, SCYL1, SETD1B, SETDB1, SETX, SFTPB, SINHCAF, SIPA1, SLC16A5, SLC25A5, SLC30A7, SLC30A9, SLC35B2, SLC4A5, SLMAP, SLX9, SMURF2, SNAI2,
SNRPA, SOWAHC, SOX15, SPINT1, SPTSSA, SSR2, ST3GAL1, STAMBP, STN1, STRIP1, STX4, SUZ12, SYPL2, SYT7, TADA2A, TAF6L, TBC1D10C, TBL1XR1, TBX10, TEAD3, TECR, TEN1, TFAP4, TIPRL, TM2D2,
TM2D3, TMEM127, TMEM230, TMEM69, TMSB10, TNKS2, TNNT2, TOR2A, TP63, TPM4, TRAF2, TRIM54, TRIM61, TRIT1, TSC1, TSC2, TTC24, TUBB4B, TUBG2, TWF1, TYRO3, UBA6, UBE2H, UBE2S, UBR5,
UQCC3, UQCR10, UQCRQ, USE1, USP15, USP18, USP19, VPS37C, VTI1B, WASHC2C, WDR26, WDR48, WDR73, YAP1, YIPF3, YPEL1, YTHDF2, ZBTB39, ZC3H13, ZFAND5, ZFP36L1, ZFPL1, ZFR, ZNF185, ZNF789,
ZNRD2
